# positive regulation of interleukin-13 production

Organism: Gallus gallus
Source: Gene Ontology annotations
Aspect: biological process
Evidence codes: IEA electronic annotation; ISS sequence or structural similarity

Any process that activates or increases the frequency, rate, or extent of interleukin-13 production.

Genes annotated directly (1):
- GATA3 (GATA binding protein 3): involved in, ISS; IEA

Genes annotated directly: involved in, IEA (4):
- IL1RAP (interleukin 1 receptor accessory protein)
- IRF4 (interferon regulatory factor 4)
- PRKCZ (protein kinase C zeta)
- RARA (retinoic acid receptor alpha)

Identifier: GO:0032736
Synonyms: positive regulation of IL-13 production; up regulation of interleukin-13 production; up-regulation of interleukin-13 production; upregulation of interleukin-13 production
Parent terms: is a positive regulation of cytokine production; is a regulation of interleukin-13 production
Regulates: positively regulates interleukin-13 production
